# METFORMIN

Organism: Homo sapiens
Source: Probes & Drugs

Targets (61):
- NDUFS6 (NADH:ubiquinone oxidoreductase subunit S6): inhibitor; drug target
- NDUFAF1 (NADH:ubiquinone oxidoreductase complex assembly factor 1): inhibitor; drug target
- NDUFB11 (NADH:ubiquinone oxidoreductase subunit B11): inhibitor; drug target
- NDUFA1 (NADH:ubiquinone oxidoreductase subunit A1): inhibitor; drug target
- GPD1 (glycerol-3-phosphate dehydrogenase 1): inhibitor
- NDUFA3 (NADH:ubiquinone oxidoreductase subunit A3): inhibitor; drug target
- PRKAB1 (protein kinase AMP-activated non-catalytic subunit beta 1): activator, inducer
- NDUFB3 (NADH:ubiquinone oxidoreductase subunit B3): inhibitor; drug target
- SKA: biochemical pActivity 5.25
- NDUFC1 (NADH:ubiquinone oxidoreductase subunit C1): inhibitor; drug target
- NDUFS7 (NADH:ubiquinone oxidoreductase core subunit S7): inhibitor; drug target
- NDUFB8 (NADH:ubiquinone oxidoreductase subunit B8): inhibitor; drug target
- HTT (huntingtin): biochemical pActivity 4.95
- LMNA (lamin A/C): biochemical pActivity 8.46
- NDUFA6 (NADH:ubiquinone oxidoreductase subunit A6): inhibitor; drug target
- NDUFS2 (NADH:ubiquinone oxidoreductase core subunit S2): inhibitor; drug target
- NDUFAB1 (NADH:ubiquinone oxidoreductase subunit AB1): inhibitor; drug target
- NDUFA10 (NADH:ubiquinone oxidoreductase subunit A10): inhibitor; drug target
- NDUFA9 (NADH:ubiquinone oxidoreductase subunit A9): inhibitor; drug target
- NDUFB7 (NADH:ubiquinone oxidoreductase subunit B7): inhibitor; drug target
- NDUFS8 (NADH:ubiquinone oxidoreductase core subunit S8): inhibitor; drug target
- NDUFV2 (NADH:ubiquinone oxidoreductase core subunit V2): inhibitor; drug target
- NDUFA11 (NADH:ubiquinone oxidoreductase subunit A11): inhibitor; drug target
- MT-ND5 (mitochondrially encoded NADH dehydrogenase 5): inhibitor; drug target
- NDUFAF3 (NADH:ubiquinone oxidoreductase complex assembly factor 3): inhibitor; drug target
- NDUFA13 (NADH:ubiquinone oxidoreductase subunit A13): inhibitor; drug target
- COXFA4 (cytochrome c oxidase associated subunit FA4): inhibitor; drug target
- NDUFV1 (NADH:ubiquinone oxidoreductase core subunit V1): inhibitor; drug target
- NDUFS4 (NADH:ubiquinone oxidoreductase subunit S4): inhibitor; drug target
- MT-ND4L (mitochondrially encoded NADH 4L dehydrogenase): inhibitor; drug target
- NDUFB2 (NADH:ubiquinone oxidoreductase subunit B2): inhibitor; drug target
- MT-ND1 (mitochondrially encoded NADH dehydrogenase 1): inhibitor; drug target
- MT-ND2 (mitochondrially encoded NADH dehydrogenase 2): inhibitor; drug target
- SLC47A1 (solute carrier family 47 member 1): modulator
- DPP4 (dipeptidyl peptidase 4): biochemical pActivity 4.54
- NDUFA2 (NADH:ubiquinone oxidoreductase subunit A2): inhibitor; drug target
- NDUFA5 (NADH:ubiquinone oxidoreductase subunit A5): inhibitor; drug target
- NDUFS3 (NADH:ubiquinone oxidoreductase core subunit S3): inhibitor; drug target
- MT-ND4 (mitochondrially encoded NADH dehydrogenase 4): inhibitor; drug target
- SLC47A2 (solute carrier family 47 member 2)
- NDUFA12 (NADH:ubiquinone oxidoreductase subunit A12): inhibitor; drug target
- NDUFAF2 (NADH:ubiquinone oxidoreductase complex assembly factor 2): inhibitor; drug target
- NDUFB6 (NADH:ubiquinone oxidoreductase subunit B6): inhibitor; drug target
- NDUFS5 (NADH:ubiquinone oxidoreductase subunit S5): inhibitor; drug target
- NDUFC2 (NADH:ubiquinone oxidoreductase subunit C2): inhibitor; drug target
- NDUFA8 (NADH:ubiquinone oxidoreductase subunit A8): inhibitor; drug target
- NDUFB1 (NADH:ubiquinone oxidoreductase subunit B1): inhibitor; drug target
- ADRA1A (adrenoceptor alpha 1A): biochemical pActivity 5.25
- ACACB (acetyl-CoA carboxylase beta): activator
- NDUFB10 (NADH:ubiquinone oxidoreductase subunit B10): inhibitor; drug target
- MT-ND3 (mitochondrially encoded NADH dehydrogenase 3): inhibitor; drug target
- COXFA4L2 (cytochrome c oxidase hypoxia associated subunit FA4L2): inhibitor; drug target
- NDUFS1 (NADH:ubiquinone oxidoreductase core subunit S1): inhibitor; drug target
- ETFDH (electron transfer flavoprotein dehydrogenase): inhibitor
- MT-ND6 (mitochondrially encoded NADH dehydrogenase 6): inhibitor; drug target
- NDUFAF4 (NADH:ubiquinone oxidoreductase complex assembly factor 4): inhibitor; drug target
- NDUFB4 (NADH:ubiquinone oxidoreductase subunit B4): inhibitor; drug target
- NDUFB5 (NADH:ubiquinone oxidoreductase subunit B5): inhibitor; drug target
- NDUFV3 (NADH:ubiquinone oxidoreductase subunit V3): inhibitor; drug target
- NDUFA7 (NADH:ubiquinone oxidoreductase subunit A7): inhibitor; drug target
- NDUFB9 (NADH:ubiquinone oxidoreductase subunit B9): inhibitor; drug target
